Gene group: MicroRNA MIR124 family (MIR124)
Species: Homo sapiens
Database: HGNC gene groups
Description: References: PMID:19956752.
Identifier: HGNC group 1706
Parent terms: subgroup of MicroRNAs (MIR)

Members (3):
- MIR124-3 (microRNA 124-3)
- MIR124-2 (microRNA 124-2)
- MIR124-1 (microRNA 124-1)
